GO term: telomerase activity
Species: Arabidopsis thaliana
Database: Gene Ontology annotations
Description: Catalysis of the reaction: a 2'-deoxyribonucleoside 5'-triphosphate + DNA(n) = diphosphate + DNA(n+1) using an internal RNA template that encodes the telomeric repeat sequence.
Identifier: GO:0003720
Synonyms: telomerase RNA reverse transcriptase activity; telomerase, catalyst
Parent terms: is a RNA-directed DNA polymerase activity
Aspect: molecular function
Evidence codes: IBA biological aspect of ancestor; IDA direct assay; IEA electronic annotation

Genes annotated directly (1):
- TERT (telomerase reverse transcriptase): enables, IDA PMID:10611295; IDA PMID:21865176; IEA; IBA
